# p42p44

Organism: Homo sapiens
Source: Harmonizome dataset GeneRIF Biological Term Annotations
Set type: biological term
Association: gene-biological term associations from literature-supported statements describing functions of genes
Measurement: association by literature curation

Genes (29):
ADIPOQ, ADIPOR1, ADIPOR2, AR, CAV1, CCL5, EGFR, F2RL1, GRK2, HABP2, HBEGF, HIF1A, ITGB1, KRAS, MAPK1, MAPK14, MAPK3, MAPK8, MMP11, MMP9, NFKB1, PDE6G, PDGFRB, PLA2G4A, PTGS2,
S1PR2, TLR2, TNF, VCAM1
